Relations of Homo sapiens USP34 in curated interaction databases, through Pathway Commons

USP34 interacts with AGO4 (BioGRID) [PMID 33961781]; AHCYL1 (BioGRID) [PMID 22939629]; AMFR (BioGRID) [PMID 30585151]; AR (BioGRID) [PMID 35785414]; ARL11 (BioGRID) [PMID 35844135]; ARL4D (BioGRID) [PMID 35844135]; ARL8B (BioGRID) [PMID 35844135]; ATM (BioGRID) [PMID 17478428]; ATP6V1B2 (BioGRID) [PMID 22939629]; AXIN1 (IntAct) [PMID 17510365]; B4GALT2 (BioGRID) [PMID 33961781]; BCL2L12 (BioGRID) [PMID 33961781]; BNIP5 (BioGRID) [PMID 33961781]; BRD1 (BioGRID) [PMID 31753913]; BRD4 (BioGRID) [PMID 32416067]; BTNL9 (BioGRID) [PMID 33961781]; C11orf71 (BioGRID) [PMID 33961781]; C9orf163 (BioGRID) [PMID 33961781]; CD2AP (BioGRID) [PMID 22863883]; CSNK1A1 (IntAct/BioGRID) [PMID 23455922, 28514442, 32707033, 33961781, 35271311]; CTAG1A (BioGRID) [PMID 33961781]; CTAG1B (BioGRID) [PMID 33961781]; CUL3 (BioGRID) [PMID 35563538]; CUL4A (BioGRID) [PMID 30945288]; CYBB (BioGRID) [PMID 33961781].
USP34 interacts with DCAF4 (BioGRID) [PMID 37689310]; DISC1 (IntAct) [PMID 31413325]; DNAJB2 (BioGRID) [PMID 33961781]; DNAJB8 (BioGRID) [PMID 33961781]; DPPA4 (BioGRID) [PMID 26687479]; DTX2 (BioGRID) [PMID 35198878]; DUSP15 (BioGRID) [PMID 28675297]; DYRK1A (IntAct) [PMID 35914814]; EEF1AKMT3 (BioGRID) [PMID 33961781]; EGFR (BioGRID) [PMID 28065597]; EGLN3 (BioGRID) [PMID 26972000]; EIF3M (IntAct/BioGRID) [PMID 26186194, 28514442, 33961781]; ELP2 (BioGRID) [PMID 22863883]; ENTPD1 (BioGRID) [PMID 33961781]; EPHA1 (IntAct/BioGRID) [PMID 28514442, 33961781]; ERMAP (IntAct/BioGRID) [PMID 28514442, 33961781]; FAM83F (BioGRID) [PMID 33961781]; FGF14 (BioGRID) [PMID 33961781]; FHIP1B (IntAct) [PMID 34882091]; FOXD4L6 (BioGRID) [PMID 33961781]; FTCD (IntAct) [PMID 35914814]; FZR1 (BioGRID) [PMID 33306668]; GAB2 (BioGRID) [PMID 33961781]; GLUL (BioGRID) [PMID 35271311]; H1-6 (IntAct/BioGRID) [PMID 24981860].
USP34 interacts with HERC5 (BioGRID) [PMID 34147029]; HOXB1 (BioGRID) [PMID 33961781]; HSPB8 (BioGRID) [PMID 33961781]; INF2 (BioGRID) [PMID 33961781]; KDM1A (BioGRID) [PMID 34709266]; LAGE3 (BioGRID) [PMID 22939629]; LINC02694 (BioGRID) [PMID 33961781]; LOXL4 (BioGRID) [PMID 33961781]; LRRTM4 (BioGRID) [PMID 33961781]; LYPD4 (IntAct/BioGRID) [PMID 28514442, 33961781]; MAPK1 (BioGRID) [PMID 36736316]; MAPK3 (BioGRID) [PMID 36736316]; MESP2 (BioGRID) [PMID 33961781]; MTNR1A (IntAct/BioGRID) [PMID 26514267]; MTNR1B (IntAct/BioGRID) [PMID 26514267]; MYC (BioGRID) [PMID 32140074]; NANOG (BioGRID) [PMID 26687479]; NUP35 (BioGRID) [PMID 32344865]; NUP43 (BioGRID) [PMID 37689310]; OCIAD1 (BioGRID) [PMID 33961781]; PCGF1 (BioGRID) [PMID 26687479]; PHF21A (BioGRID) [PMID 34709266]; PLEKHA4 (BioGRID) [PMID 31091453]; PLEKHG7 (BioGRID) [PMID 33961781]; POU5F1 (BioGRID) [PMID 26687479].
USP34 interacts with PPARD (BioGRID) [PMID 33961781]; PTCHD1 (IntAct) [PMID 36769003]; PUDP (BioGRID) [PMID 33961781]; RBM3 (BioGRID) [PMID 26472337]; RCOR1 (BioGRID) [PMID 34709266]; RECQL4 (BioGRID) [PMID 29229926]; RIGI (BioGRID) [PMID 32513696]; RNF4 (BioGRID) [PMID 29180619]; RPP21 (BioGRID) [PMID 33961781]; SEC24A (BioGRID) [PMID 22939629]; SH2D3C (IntAct/BioGRID) [PMID 31980649]; SIRT7 (BioGRID) [PMID 22586326]; SNRNP200 (BioGRID) [PMID 22863883]; SOHLH1 (BioGRID) [PMID 33961781]; SOX2 (IntAct/BioGRID) [PMID 23667531, 32783291]; SPATA46 (BioGRID) [PMID 33961781]; SPDL1 (BioGRID) [PMID 30258100]; SRP9 (BioGRID) [PMID 35271311]; SRXN1 (BioGRID) [PMID 22939629]; STAM (BioGRID) [PMID 22939629]; SULT1A1 (BioGRID) [PMID 22939629]; SUV39H1 (IntAct/BioGRID) [PMID 28514442, 33961781]; TGOLN2 (BioGRID) [PMID 35696571]; TIPARP (BioGRID) [PMID 35439318]; TNFSF13B (IntAct/BioGRID) [PMID 30833792].
USP34 interacts with TOP3B (BioGRID) [PMID 35748872]; TP53BP1 (IntAct/BioGRID) [PMID 29656893]; TRIM25 (BioGRID) [PMID 29117863]; TRIM35 (BioGRID) [PMID 33961781]; TRIM67 (BioGRID) [PMID 36215168]; TSPAN8 (BioGRID) [PMID 33961781]; TSPYL6 (IntAct/BioGRID) [PMID 28514442]; TTLL12 (BioGRID) [PMID 22939629]; UBA2 (BioGRID) [PMID 22939629]; UBC (BioGRID) [PMID 29576527, 35588869]; UBE2C (BioGRID) [PMID 22939629]; UBE2D1 (BioGRID) [PMID 22939629]; UBE2L3 (BioGRID) [PMID 22939629]; UBE2V1 (BioGRID) [PMID 22939629]; UBE2V2 (BioGRID) [PMID 22939629]; UBE4B (BioGRID) [PMID 22939629]; UBL7 (BioGRID) [PMID 22939629]; UBQLN1 (BioGRID) [PMID 22939629]; UBQLN2 (BioGRID) [PMID 22939629]; UBQLN4 (BioGRID) [PMID 22939629]; UBXN1 (BioGRID) [PMID 22939629]; UBXN6 (BioGRID) [PMID 33961781]; UBXN7 (BioGRID) [PMID 22939629]; UCHL3 (BioGRID) [PMID 22939629]; UFC1 (BioGRID) [PMID 22939629].
USP34 interacts with UFM1 (BioGRID) [PMID 22939629]; UNK (BioGRID) [PMID 22939629]; UPP1 (BioGRID) [PMID 33961781]; USP9X (BioGRID) [PMID 22939629]; VIRMA (BioGRID) [PMID 29507755]; VPS4B (BioGRID) [PMID 22939629]; WASHC4 (BioGRID) [PMID 22863883]; ZFYVE19 (BioGRID) [PMID 22939629]; ZNF10 (BioGRID) [PMID 33961781]; ZNF211 (IntAct/BioGRID) [PMID 28514442]; ZNF214 (IntAct/BioGRID) [PMID 28514442, 33961781]; ZNF354C (IntAct/BioGRID) [PMID 28514442]; ZNF418 (BioGRID) [PMID 33961781]; ZNF460 (BioGRID) [PMID 33961781]; ZNF514 (BioGRID) [PMID 33961781]; ZNF550 (IntAct/BioGRID) [PMID 28514442, 33961781]; ZNF669 (IntAct/BioGRID) [PMID 28514442, 33961781]; ZNF707 (IntAct/BioGRID) [PMID 26186194, 28514442, 33961781]; ZNF764 (IntAct/BioGRID) [PMID 28514442, 33961781]; ZNF785 (IntAct/BioGRID) [PMID 28514442, 33961781]; ZNRD2 (BioGRID) [PMID 22939629]; ZRANB1 (BioGRID) [PMID 33853758, 35944360]; ZRANB2 (BioGRID) [PMID 22939629].